microRNA set: negative regulation of peptidyl-threonine phosphorylation (GO:0010801)
Species: Mus musculus
Database: miEAA, GO Annotations indirect mature

microRNAs (33):
- mmu-miR-340-5p
- mmu-miR-144-3p
- mmu-miR-877-3p
- mmu-miR-221-3p
- mmu-miR-324-3p
- mmu-miR-122-5p
- mmu-miR-568
- mmu-miR-136-5p
- mmu-miR-3065-5p
- mmu-miR-706
- mmu-miR-466f-3p
- mmu-miR-467f
- mmu-miR-544-3p
- mmu-miR-1199-5p
- mmu-miR-34b-5p
- mmu-miR-124-3p
- mmu-miR-7b-5p
- mmu-miR-26a-5p
- mmu-miR-126a-3p
- mmu-miR-21a-5p
- mmu-miR-539-5p
- mmu-miR-30e-5p
- mmu-miR-149-5p
- mmu-miR-3089-5p
- mmu-miR-9-5p
- mmu-miR-15a-5p
- mmu-miR-669f-3p
- mmu-miR-1195
- mmu-miR-1954
- mmu-miR-24-3p
- mmu-miR-181a-5p
- mmu-miR-425-5p
- mmu-miR-148a-3p
